Intestinal atresia multiple
Homo sapiens, Enrichr library Rare Diseases AutoRIF Gene Lists

Set type: genes associated with a disease
Resource: https://amp.pharm.mssm.edu/geneshot/

Genes (42):
ABCC8, ABO, AFP, BAD, BCR, CD19, CD4, CENPF, CTC1, FGFR2, FOXC2, FOXF1, FOXL1, GALE, GCK, GFAP, HNF1B, KCNJ11, LARS1, LCT, MAL, MGA, MIA, MTHFSD, MYC,
MYCN, NAGA, NEUROD1, PLAGL1, POLE, POLK, RFX6, RHO, RHOA, SACS, SHH, SKIC3, SMS, TCF7L2, TEF, TTC7A, UBC
